serotonin secretion by platelet
Homo sapiens, Gene Ontology annotations

The regulated release of serotonin by a platelet or group of platelets.

Identifier: GO:0002554
Parent terms: is a serotonin secretion involved in inflammatory response; is a establishment of localization in cell; is a exocytic process; part of platelet degranulation
Aspect: biological process
Evidence codes: IEA electronic annotation; ISS sequence or structural similarity

Genes annotated directly (2):
- FCER1G (Fc epsilon receptor Ig): involved in, IEA
- SYK (spleen associated tyrosine kinase): involved in, ISS; IEA
